rock
Homo sapiens, Harmonizome dataset Phosphosite Textmining Biological Term Annotations

Set type: biological term
Association: protein-biological term associations by occurrence of biological term in abstracts of publications describing phosphosite on protein
Measurement: association by text-mining

Genes (59):
RPS6, SOX9, DIAPH3, PTK2B, RDX, SRC, ELK1, MAPKAPK2, MAPK1, PFN1, LIMK1, IRF4, MSN, H3C1, EZR, ARHGAP24, STAT5A, LIMK2, DSTN, YAP1, PXN, CNN3, PTEN, AKT1, VIM,
NOS3, MYL12B, STAT5B, PPP1R12A, MAPK14, MAPK9, STK3, MAPK8, MYL9, DPYSL2, ARHGAP35, RPS6KB1, MAPK3, ARHGDIA, ROCK2, PFN2, HSPB1, PTK2, ITGB3, STK4, SORL1, NPM1, VASP, LATS1, ROCK1,
PPP1R14A, MTOR, FHOD1, RHOA, TSC2, CFL1, RB1, RND3, RELA
